Mast cell, Conjunctiva
Mus musculus, CellMarker 2.0

Cell Ontology: CL:0000097
Papers: Single-cell transcriptional profiling of murine conjunctival immune cells reveals distinct populations expressing homeostatic and regulatory genes. Mucosal immunology 2022 (PMID 35361907)
Tissue: Conjunctiva
Condition: normal

Marker genes (6):
- Apoe (apolipoprotein E): experiment (PMID 35361907)
- Cma1 (chymase 1, mast cell): experiment (PMID 35361907)
- Cpa3 (carboxypeptidase A3, mast cell): experiment (PMID 35361907)
- Egr1 (early growth response 1): experiment (PMID 35361907)
- Fos (Fos proto-oncogene, AP-1 transcription factor subunit): experiment (PMID 35361907)
- Mcpt4 (mast cell protease 4): experiment (PMID 35361907)
